Organism: Homo sapiens
Source: Probes & Drugs

Targets (11):
- PDE4A (phosphodiesterase 4A): biochemical pActivity 4.43
- PRKAR2B (protein kinase cAMP-dependent type II regulatory subunit beta): activator
- PDE4B (phosphodiesterase 4B): biochemical pActivity 4.43
- PRKACA (protein kinase cAMP-activated catalytic subunit alpha): activator
- PDE4D (phosphodiesterase 4D): biochemical pActivity 4.43
- PRKACB (protein kinase cAMP-activated catalytic subunit beta): activator
- PRKACG (protein kinase cAMP-activated catalytic subunit gamma): activator
- PDE4C (phosphodiesterase 4C): biochemical pActivity 4.43
- PRKAR1B (protein kinase cAMP-dependent type I regulatory subunit beta): activator
- PRKAR1A (protein kinase cAMP-dependent type I regulatory subunit alpha): activator
- PRKAR2A (protein kinase cAMP-dependent type II regulatory subunit alpha): activator

Compound: N6 benzyl-cAMP
